Organism: Dictyostelium discoideum
Source: Gene Ontology annotations
Aspect: molecular function
Evidence codes: IBA biological aspect of ancestor; IDA direct assay; IEA electronic annotation; ISS sequence or structural similarity

Genes annotated directly (5):
- DDB_G0273811 (hypothetical protein): enables, IBA
- DDB_G0273339 (hypothetical protein): enables, IBA
- dhkH (HisK family protein kinase): enables, IBA
- rdeA (Hpt domain-containing protein): enables, IDA (has output regA) PMID:10488068; IEA; IBA
- dokA: enables, ISS PMID:2830141

GO term: histidine phosphotransfer kinase activity
Serves as a phospho-His intermediate enabling the transfer of phospho group between a hybrid kinase and a response regulator.
Identifier: GO:0009927
Parent terms: is a protein kinase activity; is a molecular transducer activity
